GO term: all-trans-retinyl-palmitate hydrolase, 11-cis retinol forming activity
Species: Mus musculus
Database: Gene Ontology annotations
Description: Catalysis of the reaction: H2O + all-trans-retinyl palmitate = 11-cis-retinol + H+ + palmitate.
Identifier: GO:0052884
Parent terms: is a retinyl-palmitate esterase activity
Aspect: molecular function
Evidence codes: IEA electronic annotation; ISO sequence orthology; ISS sequence or structural similarity

Genes annotated directly (1):
- Rpe65 (retinal pigment epithelium 65): enables, ISS; IEA; ISO
